GO0061099 negative regulation of protein tyrosine kinase activity
Mus musculus, miEAA, miRWalk GO mature

microRNAs (7):
mmu-miR-17-5p, mmu-miR-26a-5p, mmu-miR-7b-5p, mmu-let-7b-5p, mmu-miR-541-5p, mmu-miR-34b-5p, mmu-miR-9-5p
